Organism: Rattus norvegicus
Source: Gene Ontology annotations
Aspect: biological process
Evidence codes: IBA biological aspect of ancestor; IMP mutant phenotype

Genes annotated directly (4):
- Ndufs7 (NADH:ubiquinone oxidoreductase core subunit S7): involved in, IBA
- mt-Cytb (cytochrome b, mitochondrial): involved in, IMP PMID:6293466
- mt-Nd4 (NADH dehydrogenase 4, mitochondrial): involved in, IBA
- mt-Nd5 (NADH dehydrogenase 5, mitochondrial): involved in, IBA

GO term: electron transport coupled proton transport
The transport of protons against an electrochemical gradient, using energy from electron transport.
Identifier: GO:0015990
Parent terms: is a energy coupled proton transmembrane transport, against electrochemical gradient
